Disease: Diaphragmatic Hernia 4
Species: Homo sapiens
Database: Rat Genome Database disease ontology annotations
Description: An autosomal recessive congenital anomaly syndrome characterized by the presence of diaphragmatic hernia or eventration apparent at birth. Caused by compound heterozygous mutation in the ALDH1A2 gene on chromosome 15q21.
Identifier: DOID:9001909
Synonyms: ALDH1A2-RELATED CONDITION; Diaphragmatic hernia 4, with cardiovascular defects; DIH4
Parent terms: is a congenital diaphragmatic hernia
Evidence codes: IAGP association of genotype and phenotype

Genes annotated directly (1):
- ALDH1A2 (aldehyde dehydrogenase 1 family member A2): IAGP from ClinVar; IAGP from OMIM; IAGP from ClinVar PMID:25741868
